GTF2I (general transcription factor IIi)
Homo sapiens, RegNetwork

Targets (22):
- ATF6 (activating transcription factor 6)
- BTK (Bruton tyrosine kinase)
- DNAAF4 (dynein axonemal assembly factor 4)
- GTF2I (general transcription factor IIi)
- HDAC3 (histone deacetylase 3)
- HSPA5 (heat shock protein family A (Hsp70) member 5)
- JAK2 (Janus kinase 2)
- MAPK3 (mitogen-activated protein kinase 3)
- MYC (MYC proto-oncogene, bHLH transcription factor)
- NFKB2 (nuclear factor kappa B subunit 2)
- PIAS2 (protein inhibitor of activated STAT 2)
- PRKG1 (protein kinase cGMP-dependent 1)
- PRRX1 (paired related homeobox 1)
- SIRT1 (sirtuin 1)
- SMAD2 (SMAD family member 2)
- SRC (SRC proto-oncogene, non-receptor tyrosine kinase)
- SRF (serum response factor)
- STAT1 (signal transducer and activator of transcription 1)
- STAT3 (signal transducer and activator of transcription 3)
- USF1 (upstream transcription factor 1)
- YY1 (YY1 transcription factor)
- ZBTB17 (zinc finger and BTB domain containing 17)
